Organism: Homo sapiens
Source: Gene Ontology annotations
Aspect: biological process
Evidence codes: IBA biological aspect of ancestor; IDA direct assay; IEA electronic annotation; IMP mutant phenotype; ISS sequence or structural similarity; NAS non-traceable author statement

Genes annotated directly (9):
- DUSP10 (dual specificity phosphatase 10): involved in, IDA PMID:10391943; NAS (part of cellular response to toxic substance) PMID:23993976
- CYLD (CYLD lysine 63 deubiquitinase): involved in, IDA PMID:29291351
- PTPN22 (protein tyrosine phosphatase non-receptor type 22): involved in, IMP (occurs in monocyte) PMID:23991106
- EZR (ezrin): involved in, IMP (occurs in T cell; happens during T cell receptor signaling pathway) PMID:20551903
- DUSP1 (dual specificity phosphatase 1): involved in, IMP (part of cellular response to chemokine; occurs in monocyte) PMID:22991462; IBA
- DSG3 (desmoglein 3): involved in, IMP PMID:26763450
- TREM2 (triggering receptor expressed on myeloid cells 2): involved in, ISS (happens during neuroinflammatory response; happens during cellular response to glucose stimulus; happens during cellular response to hypoxia; occurs in mature microglial cell); IEA
- DLG1 (discs large MAGUK scaffold protein 1): involved in, IMP (occurs in T cell; happens during T cell receptor signaling pathway) PMID:20551903
- MIR20A (microRNA 20a): acts upstream of, IDA (part of cellular response to vascular endothelial growth factor stimulus) PMID:22696064

GO term: negative regulation of p38MAPK cascade
Any process that stops, prevents or reduces the frequency, rate or extent of p38MAPK cascade.
Identifier: GO:1903753
Synonyms: down regulation of p38 cascade; down regulation of p38 MAPK cascade; down regulation of p38MAPK cascade; down-regulation of p38 cascade; down-regulation of p38 MAPK cascade; down-regulation of p38MAPK cascade
Parent terms: is a negative regulation of MAPK cascade; is a regulation of p38MAPK cascade
Regulates: negatively regulates p38MAPK cascade
